Organism: Homo sapiens
Source: GenCC gene-disease validity submissions

Genes (1):
- ANKH (ANKH inorganic pyrophosphate transport regulator): strong (autosomal dominant, Genomics England PanelApp); strong (autosomal dominant, Labcorp Genetics (formerly Invitae)) PMID:12297987 PMID:13130483; supportive (autosomal dominant, Orphanet) PMID:21102543; definitive (autosomal dominant, G2P) PMID:8244341 PMID:8528213; 1 more

Disease: chondrocalcinosis 2
Identifier: MONDO:0007319
